GO term: embryonic shoot morphogenesis
Species: Arabidopsis thaliana
Database: Gene Ontology annotations
Description: The process in which the anatomical structures of embryonic shoot are generated and organized.
Identifier: GO:0010064
Synonyms: primary shoot system morphogenesis
Parent terms: is a shoot system morphogenesis; is a embryonic morphogenesis
Aspect: biological process
Evidence codes: IMP mutant phenotype

Genes annotated directly (1):
- NMT1 (myristoyl-CoA:protein N-myristoyltransferase): acts upstream of or within, IMP PMID:17827350
